Organism: Homo sapiens
Source: Gene Ontology annotations
Aspect: molecular function
Evidence codes: IBA biological aspect of ancestor

Genes annotated directly (1):
- NUDT22: enables, IBA

GO term: GDP-mannose hydrolase activity
Catalysis of the reaction: GDP-mannose + H2O = GMP + mannose-1-phosphate.
Identifier: GO:0052751
Parent terms: is a pyrophosphatase activity
